# SIRT3

Organism: Homo sapiens
Source: Enrichr library Transcription Factor PPIs
Set type: proteins that physically interact with the named protein or belong to its complex

Genes (95):
ALDH16A1, ATP5F1A, ATP5F1B, ATR, AURKA, AURKB, AXL, BCL11A, BMAL1, BRCA2, CAMKV, CERS3, CERS6, CHORDC1, CLOCK, CMYA5, CSRP2, DEPDC1, DMPK, DNM1L, EP300, ERBIN, FAP, FERMT1, FOXG1,
FOXO3, GADD45A, GRN, HERC2, HSP90B1, HSPA1L, HSPA4, HSPA5, HSPA9, HSPD1, IHH, IMMT, INA, ING4, IRF8, KAT5, LFNG, LGSN, MAB21L1, MAP2K5, MARS2, MED9, MRTFB, NCAPD2, NEK10,
NFATC3, NGLY1, OGFRL1, PAIP2, PEX5, PGAP1, PITPNA, PPIF, PPP1R14A, PPP1R14C, PPP1R8, PSMA4, PSMA5, PSMA7, PSMD1, PTPN2, RCOR1, REC8, RPS6KA4, RUNX3, SBF1, SCNN1A, SIRT4, SIRT5, SKP2,
SMARCC1, SNTB1, STXBP5, SUFU, TACSTD2, TAT, TDO2, TFB2M, TMUB1, TTF2, UBC, UBE2G1, UBLCP1, UGDH, UQCRH, VPS45, VRK1, WFDC11, XRCC6, ZNF394
